# growth plate cartilage chondrocyte proliferation

Organism: Bos taurus
Source: Gene Ontology annotations
Aspect: biological process
Evidence codes: IEA electronic annotation; ISS sequence or structural similarity

The multiplication or reproduction of chondrocytes in a growing endochondral bone, resulting in the expansion of a cell population.

Genes annotated directly (3):
- CER1 (cerberus 1, DAN family BMP antagonist): involved in, IEA
- ATF2 (activating transcription factor 2): involved in, IEA
- NPPC (natriuretic peptide C): involved in, ISS; IEA

Identifier: GO:0003419
Parent terms: is a cell population proliferation; part of growth plate cartilage development
